Organism: Macaca mulatta
Source: Gene Ontology annotations
Aspect: biological process
Evidence codes: IEA electronic annotation

Genes annotated directly: involved in, IEA (10):
DLL1, FOXB1, LHX1, LOXL3, PKD1, PKD2, SOX11, SOX4, VIT, ZPR1

Further genes annotated to more specific terms (19):
ASCL1, CHRD, DAAM2, DBX1, DCTN1, DLL4, DRAXIN, FOXN4, LHX5, LMO4, LRP8, MNX1, PAX6, RELN, SMO, SOX13, TBX20, VLDLR, VSTM5

GO term: spinal cord development
The process whose specific outcome is the progression of the spinal cord over time, from its formation to the mature structure. The spinal cord primarily conducts sensory and motor nerve impulses between the brain and the peripheral nervous tissues.
Identifier: GO:0021510
Parent terms: is a animal gross anatomical part developmental process; part of central nervous system development
Child terms with annotated genes: spinal cord patterning (5); cell differentiation in spinal cord (11); dorsal spinal cord development (4); ventral spinal cord development (13)
